Gene set: quinone metabolic process
Species: Homo sapiens
Database: Harmonizome dataset GO Biological Process Annotations 2015
Description: The chemical reactions and pathways involving quinone. (Gene Ontology, GO_1901661)
Link: http://amigo.geneontology.org/amigo/term/GO:1901661
Set type: biological process

Genes (30):
- CYP4F12 (cytochrome P450 family 4 subfamily F member 12)
- COQ2 (coenzyme Q2, polyprenyltransferase)
- FDXR (ferredoxin reductase)
- VKORC1L1 (vitamin K epoxide reductase complex subunit 1L1)
- CBR4 (carbonyl reductase 4)
- CBR1 (carbonyl reductase 1)
- CRYZL1 (crystallin zeta like 1)
- COQ3 (coenzyme Q3, methyltransferase)
- AKR1C3 (aldo-keto reductase family 1 member C3)
- AKR1B10 (aldo-keto reductase family 1 member B10)
- PDSS1 (decaprenyl diphosphate synthase subunit 1)
- COQ4 (coenzyme Q4)
- HMGCR (3-hydroxy-3-methylglutaryl-CoA reductase)
- AKR7A2 (aldo-keto reductase family 7 member A2)
- PDSS2 (decaprenyl diphosphate synthase subunit 2)
- AKR1C4 (aldo-keto reductase family 1 member C4)
- CYP4F2 (cytochrome P450 family 4 subfamily F member 2)
- COQ9 (coenzyme Q9)
- AKR1C1 (aldo-keto reductase family 1 member C1)
- COQ8A (coenzyme Q8A)
- AKR1C2 (aldo-keto reductase family 1 member C2)
- VKORC1 (vitamin K epoxide reductase complex subunit 1)
- COQ5 (coenzyme Q5, methyltransferase)
- AKR1B1 (aldo-keto reductase family 1 member B)
- COQ7 (coenzyme Q7, hydroxylase)
- UBIAD1 (UbiA prenyltransferase domain containing 1)
- ADH4 (alcohol dehydrogenase 4 (class II), pi polypeptide)
- CYP4F11 (cytochrome P450 family 4 subfamily F member 11)
- COQ6 (coenzyme Q6, monooxygenase)
- CBR3 (carbonyl reductase 3)
